# Kv4.3-KChIP1 channel complex

Organism: Homo sapiens
Source: Gene Ontology annotations
Aspect: cellular component
Evidence codes: IPI physical interaction

A voltage-gated potassium channel complex that contains the Kv channel interacting protein KChIP1 associated with the channel via interaction with the Kv alpha subunit 4.3.

Genes annotated directly (2):
- KCND3 (potassium voltage-gated channel subfamily D member 3): part of, IPI PMID:17187064
- KCNIP1 (potassium voltage-gated channel interacting protein 1): part of, IPI PMID:17187064

Identifier: GO:0071196
Parent terms: is a voltage-gated potassium channel complex
